# Capillary Malformation-Arteriovenous

Organism: Homo sapiens
Source: Harmonizome dataset DisGeNET Gene-Disease Associations
Set type: disease
Association: gene-disease associations curated from genetic association studies
Measurement: genetic association by data aggregation from genome-wide association and other genetic association studies

Genes (25):
RAP2B ARF3 SLC12A9 ACVRL1 NOP2 SYNGAP1 HNRNPU SMAD4 EPHB4 RAB1B RAP1B CTNND1 CCNH SPRED1 BRD8 RASA1 NAA25 MEF2C IGSF1 RAB6B NSUN5 STAMBP ENG CCM2 RASA2

Link: https://www.disgenet.org/browser/0/1/0/C1842180
